GO0001783 b cell apoptotic process
Mus musculus, miEAA, miRWalk GO mature

microRNAs (13):
- mmu-let-7c-5p
- mmu-miR-106b-5p
- mmu-miR-10a-5p
- mmu-miR-125b-5p
- mmu-miR-17-5p
- mmu-miR-21a-5p
- mmu-miR-221-3p
- mmu-miR-24-3p
- mmu-miR-29b-3p
- mmu-miR-449a-5p
- mmu-miR-451a
- mmu-miR-541-5p
- mmu-miR-709
